# Melnick-Needles syndrome

Organism: Homo sapiens
Source: Harmonizome dataset ClinVar Gene-Phenotype Associations
Set type: phenotype
Association: gene-phenotype associations by crowd-sourced curation
Measurement: genetic association by literature curation

Osteodysplasty, Melnick-Needles type (MNS) is a severe form of frontootopalatodigital syndrome (see this term) and is associated with a short stature, facial dysmorphism, osseous abnormalities involving the majority of the axial and appendicular skeleton resulting in significant effects on the craniofacial skeleton including impaired speech and masticatory problems. (Orphanet Rare Disease Ontology, Orphanet_2484)

Genes (1):
FLNA

Link: http://www.omim.org/entry/309350
